cholest-5-ene-3-beta,7-alpha-diol 3-beta-dehydrogenase activity
Xenopus tropicalis, Gene Ontology annotations

Catalysis of the reaction: NAD+ + 7-alpha-hydroxycholesterol = NADH + H+ + 7-alpha-hydroxycholest-4-en-3-one.

Identifier: GO:0047016
Parent terms: is a oxidoreductase activity, acting on the CH-OH group of donors, NAD or NADP as acceptor
Aspect: molecular function
Evidence codes: IEA electronic annotation

Genes annotated directly (1):
- hsd3b7 (hydroxy-delta-5-steroid dehydrogenase, 3 beta- and steroid delta-isomerase 7): enables, IEA
